# NCIH1869

Organism: Homo sapiens
Source: Harmonizome dataset DepMap CRISPR Gene Dependency
Set type: cell line
Association: gene-cell line associations by sensitivity of cell line to gene knockdown
Measurement: relative cell proliferation

Lung Squamous Cell Carcinoma cell line (Cancer Dependency Map)

Genes (844):
SGMS2 TMED7 AVL9 PRKN KLRC4 ARFGEF1 KRT40 CYB561D2 TMED9 CASK C1QL3 TMEM263 ZNF25 SALL1 GPRASP1 KYNU TCF24 SOX17 ZFP14 NAALAD2 MYLIP CALD1 ANXA6 CCDC9B ECPAS
DNAAF1 CCBE1 PROSER1 DNAJC6 C1orf94 EYA3 AGO4 FAM187B GOLM1 KLHDC10 GH1 TRIM22 MMP15 SLC17A4 AKR1A1 UPK2 SEL1L CAP2 PDIK1L TNFRSF13C BTBD16 ZNF620 ARMH3 RAB3GAP2 RGS2
MECOM C9orf72 FBXO17 PLAG1 PALD1 GPC4 PDE6H NBEAL1 DLL4 SAMHD1 YIPF6 ASPHD1 CLIC4 ANO3 ACADVL P2RY14 TM9SF2 AVEN CNNM4 HECW1 NXNL1 TMEM115 KEL ZNF791 TECTA
SUSD3 AADACL2 OTOG LAPTM5 ABCC8 ARL1 E2F5 INIP NT5C1A ABTB1 WLS YY1AP1 PEX3 ATP10D NIPA2 LPCAT4 LRRK2 LGALS3 ZBTB32 RABL3 SCLT1 ZNF683 CERS1 EPHB2 PTGR1
PLSCR5 DBNL TBC1D20 CCDC8 SMCR8 PPP1R42 CT83 CNGA2 DENND4B MGAT4A S100A8 BEST1 RIPK4 MFSD6L UBXN11 CD5L HOXA1 INPP4A ZP1 HAS2 CHST4 ZSWIM6 MSX2 CCDC134 MLN
RHCE SLC16A6 FOXQ1 ZCCHC24 GNA12 ECH1 RPS6KA1 DCDC2 HCN4 IL10 IFITM10 ABCC1 MED13L FCGR3A PARD6A ARVCF IL17RC GNA13 COMP LRRC36 CHDH FLAD1 KCNH5 RAB14 RNF135
C1QTNF5 MEGF11 OPRD1 IFNA5 MOGAT1 TMPRSS11D INSL6 HLA-DRB5 LAMA5 AMDHD2 GLRA3 RNF121 FITM2 CNOT4 YIPF5 PTGS2 MUC17 FAM110D RHOG ABCB11 MOSPD3 STK16 ANK3 YIPF3 AOX1
UGT2B15 WNT8B ABHD17B CNOT10 RCE1 A2M PLEKHM3 RBM5 CRYAB SESN3 SCAMP5 AHDC1 LMBR1 GLYCTK AASS MYL1 CCDC47 RABGAP1 NHSL3 RER1 HIP1R CACNA1D PQBP1 MAN2A2 ACHE
AOC1 KDR SCMH1 NSD1 AQP6 PAX8 REPS1 SH3TC2 H4C13 PRPH FRMD1 SPTLC2 CRHBP IMPG1 HEBP1 FAM168B DUSP7 YIPF2 IL38 FAM3B VRTN BPIFB1 SPTB FCGR2A SFMBT1
LRTM2 RHEBL1 PFN3 CD164 GRB10 IAPP CERT1 MIER1 B3GAT2 STRA8 CRADD CALHM6 ANO7 FAM168A PCDHGA3 CPB2 TMEM184C CHST12 ZNF184 JTB SNX31 CHRNA10 FAM3D XPR1 SGMS1
PAN3 B4GALNT2 CFB MTTP ADGRB2 ADCY8 RAB1A GPATCH8 TBC1D22B ERN2 FOXA3 KATNAL1 C3AR1 TLL2 HNRNPD NTHL1 SLC25A16 MIER2 CORO6 NUAK1 BCAP31 DTX1 CCDC28B GAPDHS PHETA1
NUFIP2 SIX6 C1orf198 BTN2A1 NUPR2 FGF5 RIDA GSKIP AIM2 WWP1 CFI CLDN8 TTC39A AP5S1 H1-8 OSBP2 KCNA7 HBS1L MARK4 TSHZ1 NPR2 NT5DC2 HIPK4 TMEM132E PPP1R14A
ASGR2 EFCAB12 TM4SF19 PTPN13 OTC RAB3GAP1 IFRD2 TMEM62 OTUD1 HGSNAT IL12RB1 HDLBP TOP2B CHPF GSTZ1 DCLK1 PBX4 MUS81 ZNF182 TTC39B PLVAP ITGAD RXFP4 IP6K1 STK25
ZDHHC18 STC2 MATN1 CNOT11 RTL4 SLC2A8 MYH7 RAB5IF SMIM9 SLC2A10 MMAA OSBPL11 RAB18 EMC2 IFNL1 WHRN GALR3 ADGRG5 FOCAD ACOD1 ZNF430 ANTKMT SFN MC2R PRR32
NPHP1 USP43 FNDC8 LTB BRDT ARL8A FBP1 IQSEC2 ARHGAP26 MTX1 HSP90AA1 RXRA AGRP GARRE1 CCDC191 DCAF15 NKAIN1 IZUMO3 CPXM1 CPA4 LGALS9 GOLGA2 PIGU RPRML HOXB8
SUMO1 SLC13A2 ZNF627 FAT2 GJC3 IGSF9B ZSWIM5 DNAJC15 UNC13A SPATA3 NIM1K FAM13B APOBEC3A HTR3A PARP2 CEP68 SAMD7 FGFBP2 ASCL2 TXNDC2 ALDH1B1 IL17RA TRHDE TRAPPC13 SLC4A1
FZD8 HERPUD1 CDHR3 MNDA SPATA12 C5orf46 TSSK3 NUB1 MSC SCARA5 LRP6 CADM3 GPR3 CXCR2 COL3A1 DHCR24 KRT31 IFIT2 UCN3 ORC2 FDXACB1 TBX21 COL9A1 CRHR1 IVD
S1PR3 RBM33 PCNP GPATCH3 PRKAG1 CAND2 GOLT1B TRPC5 SFTPD TGM7 NIPAL4 WAPL CPSF7 DIDO1 PXDNL RRH HSF2BP CNR1 PLEKHA7 EMC6 ACTG2 ASPM DPF1 CHRNG KANK1
CAPNS1 PATJ BRPF1 HAP1 PLP1 SELP HPDL ODAM RASGEF1B DERL2 TC2N PLA2G4B MYO1G TENT5B PTAR1 GAST UBTD1 DSG1 MN1 GLG1 PCDHGA10 RBM43 SSBP4 MESD UGT1A1
PAQR9 COL28A1 ADPRS IL32 PLA2G4F SPECC1 FOXL2 MYL7 COL24A1 PDE1A ELAVL1 FLG TRIP13 ANG STT3A TNFRSF8 B3GNT5 NME9 AOAH OBSL1 JCHAIN ARMC2 NR1H2 TMEM64 IER3IP1
IZUMO1 PMP2 BIN1 COQ8B NRTN GJB3 DEPDC1 SBSPON PRDM13 CSMD3 SERP2 SEMA4A EHD4 HTR3B CHD3 ARID5A SCFD2 UBQLN3 REP15 CACNA2D2 DLEC1 TNRC18 GLIPR1L2 ASB6 TEKT2
CLIC1 CC2D1A HMBOX1 RNF146 G6PC3 SMAD4 CYP26A1 ALDOC C1QTNF6 AGTPBP1 RIPK3 GIGYF2 PGAP2 MKRN3 RNF223 NPAP1 FOXN1 SLC5A9 TEX11 TRAPPC2L COL13A1 ADRA1B TUBA3C RPUSD2 GAREM1
NAPSA COG6 PODN ATP10A ACOT11 LOXL3 ATG3 LRRC70 DNMT3A STXBP1 SULT2B1 PGF STAB2 GFRA2 METAP1D REC114 CNPY4 MUTYH THAP8 RPH3A MPP4 XKR8 FAM204A EPHA2 LRRC20
ELFN2 RCSD1 SIDT2 KLHL26 LYPD4 RTP5 HIVEP3 TNK2 IBTK CLIP2 ARMC6 NRXN1 GRID1 ALOX5 MDH1B TMEM221 ZNF704 GZMH PM20D1 C19orf25 NIBAN3 ZC3HC1 TSPAN32 ALDH6A1 B3GNT3
HDAC5 ISLR2 CATSPERT CCN2 SPARC IL22RA1 TEX55 CD40LG ATAD1 LCAT HYAL3 GZMK SPMAP2L RBL1 DDAH2 AVIL TMCC2 CTNNB1 PI16 KIF1C PLIN3 TAF3 BSN SRPK3 STARD5
TRIM25 AEN GABBR2 LAMC3 QTMAN DDX19A GARIN4 APC MX2 NPC1L1 ROR2 ZYG11B MIMS1 HDHD3 DTX4 FAM25A IL12B SLC30A8 SREK1 UBE2G2 UGP2 BICC1 HS1BP3 PDLIM4 BOD1L1
PRKACG PBRM1 ATG2B GPR158 SLC30A2 MLC1 ACOX1 SETD6 FXR2 ACAP3 DISP2 INSRR PDP1 BHLHE22 SERINC4 SPACA3 OLFML2A KRT19 TPBG RP1 C2CD5 TJP1 TMEM167A SYT1 OPRK1
PI4KB ARHGEF18 MINDY4 PSPC1 CLSTN2 PDGFD RASSF7 PIK3R2 TGM6 UBE2J1 CAMK2A GPR26 THBS2 SAMD4B ZFAND2B TUT4 KCNJ14 CBLN2 GHDC SP9 HRC PHF14 CLOCK OBSCN NUDT8
CCR9 ARNT YOD1 CCDC43 PAGE5 B4GALT6 ACBD6 TBATA ANGPTL2 PARP16 GAL3ST1 COL1A2 KLRG1 ZNF503 GLP2R GKN1 NPAS3 EPDR1 CEP290 SYNC CPA2 SMR3A MFNG CAPG RPRD2
VIP COG7 CYSTM1 FNDC3B KIAA0319L DHX34 NSUN7 SREBF1 GPX6 POFUT4 KRT3 MEF2B TENM3 PSMB11 TMEM72 CCNP STING1 TSPAN6 TMF1 DXO GANAB BAHD1 PDXDC1 TMEM134 CA2
LYZL6 SYCE3 UGT8 NELL1 DCLK2 ARMC5 TRNAU1AP ALDH1A2 USP34 GJA8 COTL1 MPST BEX2 ZG16B SLC9A1 WDTC1 SP140L DRC12 TMEM50A TAF4 CASZ1 DUSP14 MTMR4 SND1 ZNF648
ZFPL1 BCAT2 RXFP1 HLA-DMB SAP130 DDX60 FGR PHF20 KPLCE CHP2 KCNK16 CPAP TLR9 SH2D4A CELA2B CFAP57 ARPC2 LTK SORBS1 GRHPR CCDC121 GAS2L3 DHTKD1 NWD1 MUC21
MAGEB16 BET1 ANKRD61 CTSK FAM219A CCL16 SLC44A1 NXPE2 UBE3D NOD1 ANGPT1 IGDCC4 SLX4 THUMPD2 HNRNPR SDR39U1 SPICE1 OTOF SH3GLB2 SLC25A39 MTMR7 YJEFN3 MANEAL PNISR EME1
C8orf48 ACSS3 ORMDL1 PCDHA3 C6orf89 ADGRB3 EIF3K TIMP1 HUNK WNT3A PARK7 ZNF292 DEK TMEM11 BEX1 RFPL2 RALGAPA1 LOXL1 KRT78

Link: https://depmap.org/portal/cell_line/ACH-000894
